Organism: Sus scrofa
Source: Gene Ontology annotations
Aspect: biological process
Evidence codes: IEA electronic annotation

Genes annotated directly (2):
- GATA1 (GATA binding protein 1): involved in, IEA
- TAL1: involved in, IEA

GO term: basophil differentiation
The process in which a relatively unspecialized myeloid precursor cell acquires specialized features of a basophil cell.
Identifier: GO:0030221
Synonyms: basophil cell differentiation
Parent terms: is a granulocyte differentiation
